# membrane coat

Organism: Nakaseomyces glabratus CBS 138
Source: Gene Ontology annotations
Aspect: cellular component
Evidence codes: IEA electronic annotation

Any of several different proteinaceous coats that can associate with membranes. Membrane coats include those formed by clathrin plus an adaptor complex, the COPI and COPII complexes, and possibly others. They are found associated with membranes on many vesicles as well as other membrane features such as pits and perhaps tubules.

Genes annotated directly: part of, IEA (12):
- CAGL0G09174g
- APL2 (Apl2p)
- CAGL0H01859g
- CAGL0G04103g
- CAGL0F04389g
- CAGL0I03718g
- CAGL0H08932g
- CAGL0D03388g
- CAGL0K05225g
- CAGL0F08393g
- CAGL0K11088g
- CAGL0M03531g

Further genes annotated to more specific terms (8):
CAGL0A03718g, CAGL0C05203g, CAGL0D03938g, CAGL0H00242g, CAGL0I08833g, CAGL0K00539g, CAGL0K03223g, CAGL0L02145g

Identifier: GO:0030117
Parent terms: is a membrane protein complex; part of cytoplasm; part of coated membrane
Child terms with annotated genes: clathrin coat (7); AP-type membrane coat adaptor complex (5); vesicle coat (4)
